phosphate acetyltransferase activity
Pseudomonas aeruginosa PAO1, Gene Ontology annotations

Catalysis of the reaction: acetyl-CoA + phosphate = CoA + acetyl phosphate.

Identifier: GO:0008959
Parent terms: is a acetyltransferase activity
Aspect: molecular function
Evidence codes: IEA electronic annotation

Genes annotated directly (1):
- pta (phosphate acetyltransferase): enables, IEA
